vitamin D receptor binding
Mus musculus, miEAA, miRPathDB GO Molecular function mature

microRNAs (12):
- mmu-miR-23a-3p
- mmu-miR-135b-5p
- mmu-miR-135a-5p
- mmu-miR-449a-5p
- mmu-miR-34c-5p
- mmu-miR-449c-5p
- mmu-miR-511-5p
- mmu-miR-34a-5p
- mmu-miR-532-5p
- mmu-miR-23b-3p
- mmu-miR-449b
- mmu-miR-582-5p
